Organism: Gallus gallus
Source: miEAA, miRBase Chromosomes mature

microRNAs (2):
- gga-miR-7478-3p
- gga-miR-7478-5p

microRNA set: AADN04001184.1
